TG(15:0/16:0/20:3(8Z,11Z,14Z))[iso6]
Homo sapiens, Harmonizome dataset HMDB Metabolites of Enzymes

Link: http://www.hmdb.ca/metabolites/HMDB11701
Set type: metabolite
Association: protein-metabolite associations by manual literature curation
Measurement: association by literature curation

Genes (26):
- PNLIP (pancreatic lipase)
- MTTP (microsomal triglyceride transfer protein)
- PNPLA4 (patatin like domain 4, phospholipase and triacylglycerol lipase)
- MOGAT3 (monoacylglycerol O-acyltransferase 3)
- LIPC (lipase C, hepatic type)
- P4HB (prolyl 4-hydroxylase subunit beta)
- PNLIPRP1 (pancreatic lipase related protein 1)
- CES1 (carboxylesterase 1)
- PNLIPRP2 (pancreatic lipase related protein 2 (gene/pseudogene))
- CEL (carboxyl ester lipase)
- LIPE (lipase E, hormone sensitive type)
- PNPLA2 (patatin like domain 2, triacylglycerol lipase)
- APOC2 (apolipoprotein C2)
- MOGAT2 (monoacylglycerol O-acyltransferase 2)
- LIPF (lipase F, gastric type)
- PNPLA3 (patatin like domain 3, 1-acylglycerol-3-phosphate O-acyltransferase)
- GPAT3 (glycerol-3-phosphate acyltransferase 3)
- MGLL (monoglyceride lipase)
- PLIN4 (perilipin 4)
- LPL (lipoprotein lipase)
- DGAT2 (diacylglycerol O-acyltransferase 2)
- PNLIPRP3 (pancreatic lipase related protein 3)
- MOGAT1 (monoacylglycerol O-acyltransferase 1)
- LIPG (lipase G, endothelial type)
- PLB1 (phospholipase B1)
- DGAT1 (diacylglycerol O-acyltransferase 1)
